Organism: Mus musculus
Source: miEAA, GO Annotations indirect mature

microRNAs (96):
- mmu-let-7a-5p
- mmu-let-7b-5p
- mmu-let-7c-5p
- mmu-let-7d-5p
- mmu-let-7e-5p
- mmu-let-7f-5p
- mmu-let-7g-5p
- mmu-let-7i-5p
- mmu-miR-10a-5p
- mmu-miR-10b-5p
- mmu-miR-1187
- mmu-miR-1194
- mmu-miR-1198-5p
- mmu-miR-129-1-3p
- mmu-miR-129-2-3p
- mmu-miR-133a-3p
- mmu-miR-136-5p
- mmu-miR-139-5p
- mmu-miR-149-5p
- mmu-miR-181a-5p
- mmu-miR-181b-5p
- mmu-miR-1896
- mmu-miR-1961
- mmu-miR-19b-3p
- mmu-miR-1b-5p
- mmu-miR-223-3p
- mmu-miR-23a-5p
- mmu-miR-24-3p
- mmu-miR-26a-5p
- mmu-miR-290a-5p
- mmu-miR-292a-5p
- mmu-miR-297a-5p
- mmu-miR-297b-3p
- mmu-miR-297b-5p
- mmu-miR-297c-5p
- mmu-miR-298-5p
- mmu-miR-301b-3p
- mmu-miR-3065-5p
- mmu-miR-3067-5p
- mmu-miR-3076-5p
- mmu-miR-3082-5p
- mmu-miR-3095-5p
- mmu-miR-30e-5p
- mmu-miR-3102-3p
- mmu-miR-324-3p
- mmu-miR-329-3p
- mmu-miR-335-3p
- mmu-miR-339-5p
- mmu-miR-340-5p
- mmu-miR-3471
- mmu-miR-362-3p
- mmu-miR-362-5p
- mmu-miR-363-5p
- mmu-miR-375-3p
- mmu-miR-381-3p
- mmu-miR-425-5p
- mmu-miR-434-3p
- mmu-miR-466a-3p
- mmu-miR-466a-5p
- mmu-miR-466b-3p
- mmu-miR-466c-3p
- mmu-miR-466d-3p
- mmu-miR-466d-5p
- mmu-miR-466e-3p
- mmu-miR-466e-5p
- mmu-miR-466f-3p
- mmu-miR-466i-3p
- mmu-miR-466i-5p
- mmu-miR-466k
- mmu-miR-466l-5p
- mmu-miR-466m-3p
- mmu-miR-466o-3p
- mmu-miR-466p-3p
- mmu-miR-466p-5p
- mmu-miR-467f
- mmu-miR-467g
- mmu-miR-493-3p
- mmu-miR-503-5p
- mmu-miR-511-3p
- mmu-miR-5119
- mmu-miR-5135
- mmu-miR-539-3p
- mmu-miR-541-5p
- mmu-miR-574-5p
- mmu-miR-665-3p
- mmu-miR-669b-5p
- mmu-miR-669f-3p
- mmu-miR-703
- mmu-miR-706
- mmu-miR-709
- mmu-miR-758-3p
- mmu-miR-759
- mmu-miR-7b-5p
- mmu-miR-876-5p
- mmu-miR-9-5p
- mmu-miR-98-5p

microRNA set: cysteine-type endopeptidase activity (GO:0004197)
